Organism: Homo sapiens
Source: miEAA, NPInter mature

microRNAs (1):
- hsa-miR-92a-1-5p

microRNA set: PHLPPL
